Organism: Xenopus laevis
Source: Gene Ontology annotations
Aspect: biological process
Evidence codes: ISS sequence or structural similarity

Genes annotated directly (1):
- sumo1.L (small ubiquitin like modifier 1 L homeolog): acts upstream of or within, ISS

GO term: cellular response to cadmium ion
Any process that results in a change in state or activity of a cell (in terms of movement, secretion, enzyme production, gene expression, etc.) as a result of a cadmium (Cd) ion stimulus.
Identifier: GO:0071276
Synonyms: cellular response to cadmium
Parent terms: is a response to cadmium ion; is a cellular response to metal ion
